store-operated calcium entry (GO:0002115)
Mus musculus, miEAA, GO Annotations indirect mature

microRNAs (23):
- mmu-miR-1896
- mmu-miR-10b-5p
- mmu-miR-1199-5p
- mmu-miR-5135
- mmu-miR-301b-3p
- mmu-miR-10a-5p
- mmu-miR-541-5p
- mmu-miR-1195
- mmu-miR-1912-3p
- mmu-miR-3082-5p
- mmu-miR-742-3p
- mmu-miR-876-5p
- mmu-miR-339-5p
- mmu-miR-139-5p
- mmu-miR-3078-5p
- mmu-miR-19b-3p
- mmu-miR-665-3p
- mmu-miR-1194
- mmu-miR-706
- mmu-miR-151-5p
- mmu-miR-297a-5p
- mmu-miR-3089-5p
- mmu-let-7b-5p
